Organism: Mus musculus
Source: miEAA, miRWalk GO mature

microRNAs (10):
- mmu-miR-1a-3p
- mmu-let-7b-5p
- mmu-miR-122-5p
- mmu-miR-324-3p
- mmu-miR-124-3p
- mmu-miR-15a-5p
- mmu-miR-26a-5p
- mmu-miR-363-3p
- mmu-miR-340-5p
- mmu-miR-145a-5p

microRNA set: GO0014032 neural crest cell development
